Organism: Homo sapiens
Source: DSigDB
Evidence: PubChem bioassay activity

Targets (6):
- AR (androgen receptor): Potency 0.1188 uM; AR Potency (uM) 0.118832 uM; Ratio Potency (uM) 0.230141 uM; Potency 0.2391 uM
- ESR1 (estrogen receptor 1): ER Potency (uM) 0.195704 uM; Potency 0.2371 uM
- GMNN (geminin DNA replication inhibitor): Potency 0.0668 uM
- MTOR (mechanistic target of rapamycin kinase): Potency 0.2524 uM; Potency 0.515 uM
- NR3C1 (nuclear receptor subfamily 3 group C member 1)
- TDP1 (tyrosyl-DNA phosphodiesterase 1): Potency 0.3759 uM; Potency 1.0593 uM

Compound: Tanespimycin
